Gene set: Adiponectin
Organism: Homo sapiens
Source: Harmonizome dataset dbGAP Gene-Trait Associations
Set type: trait
Association: gene-trait associations curated from genetic association studies
Measurement: genetic association by data aggregation from genome-wide association and other genetic association studies

Genes (25):
- CDH13 (cadherin 13)
- ADIPOQ (adiponectin, C1Q and collagen domain containing)
- CMIP (c-Maf inducing protein)
- GNL3 (G protein nucleolar 3)
- PBRM1 (polybromo 1)
- PEPD (peptidase D)
- ATP6V0A2 (ATPase H+ transporting V0 subunit a2)
- KNG1 (kininogen 1)
- ARL15 (ARF like GTPase 15)
- PSMD10P2 (proteasome 26S subunit, non-ATPase, 10 pseudogene 2)
- AUTS2 (activator of transcription and developmental regulator AUTS2)
- DLG4 (discs large MAGUK scaffold protein 4)
- CNTNAP2 (contactin associated protein 2)
- NRG3 (neuregulin 3)
- SPAG17 (sperm associated antigen 17)
- WDR3 (WD repeat domain 3)
- DUT (deoxyuridine triphosphatase)
- OFCC1 (orofacial cleft 1 candidate 1 (pseudogene))
- PDE3B (phosphodiesterase 3B)
- RBMS2 (RNA binding motif single stranded interacting protein 2)
- TOX (thymocyte selection associated high mobility group box)
- NMU (neuromedin U)
- ASTN2 (astrotactin 2)
- PRDM6 (PR/SET domain 6)
- TNR (tenascin R)
